Organism: Mus musculus
Source: Alliance of Genome Resources curated wild-type expression
Aspect: anatomical structure

Genes expressed here (7):
- Bmp2 (bone morphogenetic protein 2): (TS21, RNA in situ) PMID:12074550; (TS22, RNA in situ) PMID:12074550
- Fgf10 (fibroblast growth factor 10): (TS21, RNA in situ) PMID:12074550
- Fgfr2 (fibroblast growth factor receptor 2): (TS22, RNA in situ) PMID:15843416; (TS21, RNA in situ) PMID:15843416
- Shh (sonic hedgehog signaling molecule): (TS22, RNA in situ) PMID:12074550; (TS21, RNA in situ) PMID:12074550
- Tfap2b (transcription factor AP-2 beta): (TS21, RNA in situ) PMID:20510229
- Tmem26 (transmembrane protein 26): (TS21, RNA in situ) PMID:21980401; (TS23, RNA in situ) PMID:21980401
- Wnt5a (WNT family member 5A): (TS21, RNA in situ) PMID:12074550

Further genes annotated to more specific terms (78):
- 4921509J17Rik (RIKEN cDNA 4921509J17 gene)
- Osr2 (odd-skipped related 2)
- Col17a1 (collagen, type XVII, alpha 1)
- Myl9 (myosin, light polypeptide 9, regulatory)
- Ptn (pleiotrophin)
- Tspan12 (tetraspanin 12)
- Mpzl2 (myelin protein zero-like 2)
- Jup (junction plakoglobin)
- Wnt9b (WNT family member 9B)
- Upk3bl (uroplakin 3B-like)
- Krt15 (keratin 15)
- Tjp2 (tight junction protein 2)
- Mki67 (antigen identified by monoclonal antibody Ki 67)
- Rtn2 (reticulon 2 (Z-band associated protein))
- Atp6v1f (ATPase, H+ transporting, lysosomal V1 subunit F)
- Sostdc1 (sclerostin domain containing 1)
- Tlcd4 (TLC domain containing 4)
- Krt5 (keratin 5)
- Dgkk (diacylglycerol kinase kappa)
- Tcf7l2 (transcription factor 7 like 2, T cell specific, HMG box)
- Scel (sciellin)
- Six6 (sine oculis-related homeobox 6)
- Ctnna2 (catenin alpha 2)
- Cebpa (CCAAT/enhancer binding protein alpha)
- Gja1 (gap junction protein, alpha 1)
- Nfib (nuclear factor I/B)
- Isl1 (ISL1 transcription factor, LIM/homeodomain)
- Ndrg2 (N-myc downstream regulated gene 2)
- Cxcl14 (C-X-C motif chemokine ligand 14)
- Bmp4 (bone morphogenetic protein 4)
- Cdh1 (cadherin 1)
- Ctnna3 (catenin alpha 3)
- Mybpc1 (myosin binding protein C, slow-type)
- Satb1 (special AT-rich sequence binding protein 1)
- Wnt7a (WNT family member 7A)
- Igfbp2 (insulin-like growth factor binding protein 2)
- Krt14 (keratin 14)
- Meis1 (Meis homeobox 1)
- Dsg2 (desmoglein 2)
- Krt10 (keratin 10)
- Rtn4 (reticulon 4)
- Atp1b1 (ATPase, Na+/K+ transporting, beta 1 polypeptide)
- Lef1 (lymphoid enhancer binding factor 1)
- Tfap2c (transcription factor AP-2, gamma)
- Shox2 (SHOX homeobox 2)
- Prdm1 (PR domain containing 1, with ZNF domain)
- Hs3st3b1 (heparan sulfate (glucosamine) 3-O-sulfotransferase 3B1)
- Pitx2 (paired-like homeodomain transcription factor 2)
- Gjb2 (gap junction protein, beta 2)
- Plekhh1 (pleckstrin homology, MyTH4 and FERM domain containing H1)
- Dsc3 (desmocollin 3)
- Wif1 (Wnt inhibitory factor 1)
- Muc15 (mucin 15)
- Mrps17 (mitochondrial ribosomal protein S17)
- Smoc2 (SPARC related modular calcium binding 2)
- Apcdd1 (adenomatosis polyposis coli down-regulated 1)
- Arglu1 (arginine and glutamate rich 1)
- Ptch1 (patched 1)
- Btc (betacellulin, epidermal growth factor family member)
- Ctnna1 (catenin alpha 1)
- Trmt1l (tRNA methyltransferase 1 like)
- Kctd13 (potassium channel tetramerisation domain containing 13)
- Efnb2 (ephrin B2)
- Anxa8 (annexin A8)
- Lhx4 (LIM homeobox protein 4)
- Tcf7 (transcription factor 7, T cell specific)
- Atp6v0a4 (ATPase, H+ transporting, lysosomal V0 subunit A4)
- Ctnnb1 (catenin beta 1)
- Sox9 (SRY (sex determining region Y)-box 9)
- Efna1 (ephrin A1)
- Kcnk1 (potassium channel, subfamily K, member 1)
- Tcf7l1 (transcription factor 7 like 1 (T cell specific, HMG box))
- Hoxb13 (homeobox B13)
- Prr5l (proline rich 5 like)
- Kcnab1 (potassium voltage-gated channel, shaker-related subfamily, beta member 1)
- Usf1 (upstream transcription factor 1)
- Nr3c1 (nuclear receptor subfamily 3, group C, member 1)
- Gata3 (GATA binding protein 3)

Structure: preputial swelling
Identifier: EMAPA:35702
Parent terms: part of genital tubercle
Child terms with annotated genes: preputial swelling of male (65); preputial swelling of female (42); preputial gland (31); mesenchyme of preputial swelling (4); skin of preputial swelling (7)
